Organism: Homo sapiens
Source: TFLink, small- and large-scale evidence

Targets (145):
- PPEF1 (protein phosphatase with EF-hand domain 1)
- HJV (hemojuvelin BMP co-receptor)
- DDX42 (DEAD-box helicase 42)
- SPATA2 (spermatogenesis associated 2)
- IPO4 (importin 4)
- SACM1L (SAC1 like phosphatidylinositide phosphatase)
- CCDC47 (coiled-coil domain containing 47)
- PPWD1 (peptidylprolyl isomerase domain and WD repeat containing 1)
- SRCAP (Snf2 related CREBBP activator protein)
- CCNG2 (cyclin G2)
- NKAPD1 (NKAP domain containing 1)
- LRP3 (LDL receptor related protein 3)
- TANK (TRAF family member associated NFKB activator)
- HACD2 (3-hydroxyacyl-CoA dehydratase 2)
- ZNF207 (zinc finger protein 207)
- MKKS (MKKS centrosomal shuttling protein)
- TET2 (tet methylcytosine dioxygenase 2)
- MYNN (myoneurin)
- RNASE4 (ribonuclease A family member 4)
- HSP90AB1 (heat shock protein 90 alpha family class B member 1)
- EIF4G2 (eukaryotic translation initiation factor 4 gamma 2)
- PRDX1 (peroxiredoxin 1)
- TPD52L2 (TPD52 like 2)
- EIF1AD (eukaryotic translation initiation factor 1A domain containing)
- BCAR3 (BCAR3 adaptor protein, NSP family member)
- PLXDC1 (plexin domain containing 1)
- PIH1D2 (PIH1 domain containing 2)
- BICRAL (BICRA like chromatin remodeling complex associated protein)
- NDUFS7 (NADH:ubiquinone oxidoreductase core subunit S7)
- PFKM (phosphofructokinase, muscle)
- ZFC3H1 (zinc finger C3H1-type containing)
- ZNFX1 (zinc finger NFX1-type containing 1)
- FTSJ3 (FtsJ RNA 2'-O-methyltransferase 3)
- RPL7L1 (ribosomal protein L7 like 1)
- ARHGDIA (Rho GDP dissociation inhibitor alpha)
- SRSF3 (serine and arginine rich splicing factor 3)
- PPP6R3 (protein phosphatase 6 regulatory subunit 3)
- UFC1 (ubiquitin-fold modifier conjugating enzyme 1)
- SNRPB (small nuclear ribonucleoprotein polypeptides B and B1)
- C2orf42 (chromosome 2 open reading frame 42)
- NCOA7 (nuclear receptor coactivator 7)
- UBAC2 (UBA domain containing 2)
- FMC1 (formation of mitochondrial complex V assembly factor 1)
- PHB2 (prohibitin 2)
- GSTA4 (glutathione S-transferase alpha 4)
- ZBTB4 (zinc finger and BTB domain containing 4)
- RPS12 (ribosomal protein S12)
- EEF1A1 (eukaryotic translation elongation factor 1 alpha 1)
- PEX1 (peroxisomal biogenesis factor 1)
- METTL1 (methyltransferase 1, tRNA methylguanosine)
- TBCC (tubulin folding cofactor C)
- PRKRA (protein activator of interferon induced protein kinase EIF2AK2)
- ALOXE3 (arachidonate epidermal lipoxygenase 3)
- POLR3E (RNA polymerase III subunit E)
- ZNF653 (zinc finger protein 653)
- PUM1 (pumilio RNA binding family member 1)
- MED23 (mediator complex subunit 23)
- ARHGAP1 (Rho GTPase activating protein 1)
- SEC23B (SEC23 homolog B, COPII component)
- RPL41 (ribosomal protein L41)
- TMEM242 (transmembrane protein 242)
- IMPDH2 (inosine monophosphate dehydrogenase 2)
- ANKRD17 (ankyrin repeat domain 17)
- RCC1 (regulator of chromosome condensation 1)
- ZNF408 (zinc finger protein 408)
- PCLAF (PCNA clamp associated factor)
- NACA (nascent polypeptide associated complex subunit alpha)
- C17orf75 (chromosome 17 open reading frame 75)
- SENP1 (SUMO specific peptidase 1)
- RPL24 (ribosomal protein L24)
- FBXO31 (F-box protein 31)
- BANF1 (barrier to autointegration nuclear assembly factor 1)
- RAB11A (RAB11A, member RAS oncogene family)
- ENPP3 (ectonucleotide pyrophosphatase/phosphodiesterase 3)
- H4C1 (H4 clustered histone 1)
- BCLAF1 (BCL2 associated transcription factor 1)
- ITFG2 (integrin alpha FG-GAP repeat containing 2)
- H2AC6 (H2A clustered histone 6)
- AAR2 (AAR2 splicing factor)
- MAP1LC3B (microtubule associated protein 1 light chain 3 beta)
- ATP5MC2 (ATP synthase membrane subunit c locus 2)
- TP53 (tumor protein p53)
- EMG1 (EMG1 N1-specific pseudouridine methyltransferase)
- ZNF839 (zinc finger protein 839)
- ALG11 (ALG11 alpha-1,2-mannosyltransferase)
- ATP7B (ATPase copper transporting beta)
- RPL11 (ribosomal protein L11)
- TMEM18 (transmembrane protein 18)
- SNRPG (small nuclear ribonucleoprotein polypeptide G)
- TAF1D (TATA-box binding protein associated factor, RNA polymerase I subunit D)
- SLX4IP (SLX4 interacting protein)
- LDLR (low density lipoprotein receptor)
- ANG (angiogenin)
- PRMT5 (protein arginine methyltransferase 5)
- EEF1AKMT3 (EEF1A lysine methyltransferase 3)
- THAP2 (THAP domain containing 2)
- RABGGTB (Rab geranylgeranyltransferase subunit beta)
- C1orf174 (chromosome 1 open reading frame 174)
- PPP2R3C (protein phosphatase 2 regulatory subunit B''gamma)
- RPRD1B (regulation of nuclear pre-mRNA domain containing 1B)
- USP1 (ubiquitin specific peptidase 1)
- H3C1 (H3 clustered histone 1)
- GPT2 (glutamic--pyruvic transaminase 2)
- SMPD4 (sphingomyelin phosphodiesterase 4)
- MMADHC (metabolism of cobalamin associated D)
- SERBP1 (SERPINE1 mRNA binding protein 1)
- ARL6IP1 (ARL6 interacting reticulophagy regulator 1)
- DMAC2 (distal membrane arm assembly component 2)
- PSMC5 (proteasome 26S subunit, ATPase 5)
- CENPK (centromere protein K)
- MRPL30 (mitochondrial ribosomal protein L30)
- RPL26 (ribosomal protein L26)
- TRIP4 (thyroid hormone receptor interactor 4)
- RNASE11 (ribonuclease A family member 11 (inactive))
- RPL18 (ribosomal protein L18)
- MZT2B (mitotic spindle organizing protein 2B)
- CEP95 (centrosomal protein 95)
- RPS14 (ribosomal protein S14)
- SRGAP3 (SLIT-ROBO Rho GTPase activating protein 3)
- KRABD5 (KRAB domain containing 5)
- HNRNPC (heterogeneous nuclear ribonucleoprotein C)
- B4GAT1 (beta-1,4-glucuronyltransferase 1)
- TIA1 (TIA1 cytotoxic granule associated RNA binding protein)
- ACYP2 (acylphosphatase 2)
- CHD2 (chromodomain helicase DNA binding protein 2)
- RBM48 (RNA binding motif protein 48)
- BKGD (beta-keto-L-gulonate decarboxylase)
- HSPA6 (heat shock protein family A (Hsp70) member 6)
- PRORP (protein only RNase P catalytic subunit)
- ZKSCAN2 (zinc finger with KRAB and SCAN domains 2)
- ATF2 (activating transcription factor 2)
- LTA4H (leukotriene A4 hydrolase)
- CFAP418 (cilia and flagella associated protein 418)
- PBLD (phenazine biosynthesis like protein domain containing)
- DPP9 (dipeptidyl peptidase 9)
- MITD1 (microtubule interacting and trafficking domain containing 1)
- SPHK2 (sphingosine kinase 2)
- POLG (DNA polymerase gamma, catalytic subunit)
- POLR2A (RNA polymerase II subunit A)
- ILF2 (interleukin enhancer binding factor 2)
- DDX5 (DEAD-box helicase 5)
- THUMPD3 (THUMP domain 3 tRNA guanosine methyltransferase)
- H2BC4 (H2B clustered histone 4)
- SHF (Src homology 2 domain containing F)
- TTI1 (TELO2 interacting protein 1)

Transcription factor: RUVBL1 (RuvB like AAA ATPase 1)
